# oxoglutarate dehydrogenase (succinyl-transferring) activity

Organism: Sus scrofa
Source: Gene Ontology annotations
Aspect: molecular function
Evidence codes: IBA biological aspect of ancestor; IEA electronic annotation; ISS sequence or structural similarity

Catalysis of the reaction: N(6)-[(R)-lipoyl]-L-lysyl-[dihydrolipoyllysine-residue succinyltransferase] + 2-oxoglutarate + H+ = N(6)-[(R)-S(8)-succinyldihydrolipoyl]-L-lysyl-[dihydrolipoyllysine-residue succinyltransferase] + CO2.

Genes annotated directly (2):
- OGDH (oxoglutarate dehydrogenase): enables, IEA; ISS; IBA
- OGDHL (oxoglutarate dehydrogenase L): enables, IEA; IBA

Identifier: GO:0004591
Synonyms: oxoglutarate dehydrogenase (lipoamide) activity
Parent terms: is a oxidoreductase activity, acting on the aldehyde or oxo group of donors, disulfide as acceptor
